microRNA set: NONMMUG022169
Species: Mus musculus
Database: miEAA, NPInter mature

microRNAs (4):
mmu-miR-154-5p, mmu-miR-22-3p, mmu-miR-32-5p, mmu-miR-377-3p
